Organism: Rattus norvegicus
Source: miEAA, GO Annotations indirect mature

microRNAs (5):
rno-miR-290, rno-miR-34a-5p, rno-miR-342-3p, rno-miR-150-5p, rno-miR-203a-3p

microRNA set: negative regulation of glutamate secretion (GO:0014050)
